intracellular receptor signaling pathway
Macaca mulatta, Gene Ontology annotations

The series of molecular signals initiated by a ligand binding to a receptor located within a cell.

Identifier: GO:0030522
Synonyms: intracellular receptor mediated signaling pathway; intracellular receptor-mediated signaling pathway; intracellular receptor-mediated signalling pathway
Parent terms: is a intracellular signal transduction
Child terms with annotated genes: cytoplasmic pattern recognition receptor signaling pathway (52); nuclear receptor-mediated signaling pathway (62)
Aspect: biological process
Evidence codes: IBA biological aspect of ancestor; IEA electronic annotation; ISS sequence or structural similarity

Genes annotated directly (3):
- AR (androgen receptor): involved in, IEA; ISS
- PPARD (peroxisome proliferator activated receptor delta): involved in, IEA; IBA
- VDR (vitamin D receptor): involved in, IEA; IBA

Genes annotated directly: involved in, IEA (25):
A0A5F7ZXU2, AHR, AHRR, ESRRA, ESRRB, F7FBW6, HNF4A, HNF4G, NR2C1, NR2E3, NR2F1, NR2F2, NR2F6, NR4A1, NR4A2, NR4A3, NR5A1, NR5A2, NR6A1, RORA, RORB, RORC, STAT3, THRA, THRB

Genes annotated directly: involved in, IBA (5):
NR1D2 NR1H3 NR1D1 PPARG NR1H4

Genes annotated directly: involved in, IBA; IEA (4):
- NR1H2 (nuclear receptor subfamily 1 group H member 2)
- NR1I2 (nuclear receptor subfamily 1 group I member 2)
- NR1I3 (nuclear receptor subfamily 1 group I member 3)
- PPARA (peroxisome proliferator activated receptor alpha)

Further genes annotated to more specific terms (101):
- ACTN4 (actinin alpha 4)
- ALOXE3 (arachidonate lipoxygenase 3)
- ALPK1 (alpha kinase 1)
- BECN1 (beclin 1)
- C1H1orf116 (chromosome 1 C1orf116 homolog)
- CALCOCO1 (calcium binding and coiled-coil domain 1)
- CCDC62 (coiled-coil domain containing 62)
- CCDC92 (coiled-coil domain containing 92)
- CGAS (cyclic GMP-AMP synthase)
- CLPB (ClpB family mitochondrial disaggregase)
- CST11 (cystatin 11)
- DDX17 (DEAD-box helicase 17)
- DDX3X (DEAD-box helicase 3 X-linked)
- DDX41 (DEAD-box helicase 41)
- DDX5 (DEAD-box helicase 5)
- DHX58 (DExH-box helicase 58)
- ESR1 (estrogen receptor 1)
- ESR2 (estrogen receptor 2)
- ESRRG (estrogen related receptor gamma)
- FAM120B (family with sequence similarity 120 member B)
- GPER1 (G protein-coupled estrogen receptor 1)
- HAVCR2 (hepatitis A virus cellular receptor 2)
- INAVA (innate immunity activator)
- IPO5 (importin 5)
- IRAK1 (interleukin 1 receptor associated kinase 1)
- IRAK4 (interleukin 1 receptor associated kinase 4)
- IRF1 (interferon regulatory factor 1)
- IRF2 (interferon regulatory factor 2)
- IRF3 (interferon regulatory factor 3)
- IRF5 (interferon regulatory factor 5)
- IRF7 (interferon regulatory factor 7)
- KDM3A (lysine demethylase 3A)
- KDM4C (lysine demethylase 4C)
- LACC1 (laccase domain containing 1)
- LOC722315 (mammaglobin-B)
- MAVS (mitochondrial antiviral signaling protein)
- MED1 (mediator complex subunit 1)
- MYD88 (MYD88 innate immune signal transduction adaptor)
- NCOA1 (nuclear receptor coactivator 1)
- NCOA3 (nuclear receptor coactivator 3)
- NEDD4 (NEDD4 E3 ubiquitin protein ligase)
- NKX3-1 (NK3 homeobox 1)
- NLRP1 (NLR family pyrin domain containing 1)
- NLRP3 (NLR family pyrin domain containing 3)
- NLRP6 (NLR family pyrin domain containing 6)
- NOD1 (nucleotide binding oligomerization domain containing 1)
- NR3C1 (nuclear receptor subfamily 3 group C member 1)
- NR3C2 (nuclear receptor subfamily 3 group C member 2)
- OAS1 (2'-5'-oligoadenylate synthetase 1)
- OAS3 (2'-5'-oligoadenylate synthetase 3)
- OTULIN (OTU deubiquitinase with linear linkage specificity)
- PADI2 (peptidyl arginine deiminase 2)
- PAQR7 (progestin and adipoQ receptor family member 7)
- PAQR8 (progestin and adipoQ receptor family member 8)
- PARK7 (Parkinsonism associated deglycase)
- PDK3 (pyruvate dehydrogenase kinase 3)
- PGR (progesterone receptor)
- PHB1 (prohibitin 1)
- PHB2 (prohibitin 2)
- PIK3AP1 (phosphoinositide-3-kinase adaptor protein 1)
- POU4F2 (POU class 4 homeobox 2)
- PPARGC1B (PPARG coactivator 1 beta)
- PTF1A (pancreas associated transcription factor 1a)
- PYCARD (PYD and CARD domain containing)
- RARA (retinoic acid receptor alpha)
- RARB (retinoic acid receptor beta)
- RARG (retinoic acid receptor gamma)
- RHOXF1 (Rhox homeobox family member 1)
- RIGI (RNA sensor RIG-I)
- RIPK2 (receptor interacting serine/threonine kinase 2)
- RNF135 (ring finger protein 135)
- RNF34 (ring finger protein 34)
- RWDD1 (RWD domain containing 1)
- RXRA (retinoid X receptor alpha)
- RXRB (retinoid X receptor beta)
- RXRG (retinoid X receptor gamma)
- SAFB (scaffold attachment factor B)
- SCIMP (SLP adaptor and CSK interacting membrane protein)
- SNW1 (SNW domain containing 1)
- SRC (SRC proto-oncogene, non-receptor tyrosine kinase)
- STING1 (stimulator of interferon response cGAMP interactor 1)
- TBK1 (TANK binding kinase 1)
- TICAM1 (TIR domain containing adaptor molecule 1)
- TIFA (TRAF interacting protein with forkhead associated domain)
- TLR3 (toll like receptor 3)
- TLR7 (toll like receptor 7)
- TLR8 (toll like receptor 8)
- TLR9 (toll like receptor 9)
- TMF1 (TATA element modulatory factor 1)
- TNIP2 (TNFAIP3 interacting protein 2)
- TRAF3IP3 (TRAF3 interacting protein 3)
- TRAF6 (TNF receptor associated factor 6)
- TRIP4 (thyroid hormone receptor interactor 4)
- UBE3A (ubiquitin protein ligase E3A)
- UBR5 (ubiquitin protein ligase E3 component n-recognin 5)
- UNC93B1 (unc-93 homolog B1, TLR signaling regulator)
- WBP2 (WW domain binding protein 2)
- XIAP (X-linked inhibitor of apoptosis)
- YWHAE (tyrosine 3-monooxygenase/tryptophan 5-monooxygenase activation protein epsilon)
- ZDHHC7 (zinc finger DHHC-type palmitoyltransferase 7)
- ZMIZ1 (zinc finger MIZ-type containing 1)
